Organism: Xenopus tropicalis
Source: Alliance of Genome Resources disease annotations
Evidence codes: IEA electronic annotation

Associated genes (1):
- mpi (mannose phosphate isomerase): implicated via orthology, IEA based on MPI (Hsa)

Disease: congenital disorder of glycosylation Ib
A congenital disorder of glycosylation I that is characterized by protein-losing enteropathy, cyclic vomiting, profound hypoglycemia, failure to thrive, liver fibrosis, protein-losing enteropathy with hypoalbuminaemia, life-threatening intestinal bleeding of diffuse origin, protein C and S deficiency, low anti-thrombine III levels and has material basis in compound heterozygous mutation in the gene encoding mannosephosphate isomerase on chromosome 15q24.
Identifier: DOID:0080554
Synonyms: carbohydrate-deficient glycoprotein syndrome type 1B; CDG1B; CDG, GASTROINTESTINAL TYPE; CDG Ib; CDGIb; congenital disorder of glycosylation 1b
Parent terms: is a congenital disorder of glycosylation type I; is a autosomal recessive disease
